Organism: Homo sapiens
Source: Harmonizome dataset CCLE Cell Line Gene CNV Profiles
Set type: cell line
Association: gene-cell line associations by copy number variation of gene across cell lines
Measurement: copy number variation by microarray

High copy number (1096):
PLD5, B3GALT2, RHOD, C11orf86, SYT12, RAD9A, CLCF1, SSH3, POLD4, ANKRD13D, CATSPERE, KDM2A, GRK2, LOC100130987, ACTN2, ARID4B, MB21D2, C11orf24, MRGPRD, AHCTF1, KIF26B, PPP6R3, MRPL21, CPT1A, TESMIN,
GAL, PC, TPCN2, MIR1278, GLRX2, IGHMBP2, MTR, RO60, UCHL5, LRP5, MIR4682, CCSER2, AKT3, FADD, MIR548K, SHANK2-AS1, MRGPRF, FGF4, ZNF761, KMO, MYEOV, CENPK, PPWD1, MIR936, COL17A1,
SFR1, SLK, RGS7BP, STN1, SORCS3, ZNF813, CASC2, RAB11FIP2, PRLHR, FAM204A, ADD3, ADD3-AS1, XPNPEP1, PRDX3, RNF180, SREK1, FGF3, SPMIP5, PNLIP, PNLIPRP1, PNLIPRP2, PNLIPRP3, MIR548Q, SFXN4, MIR4681,
TIAL1, BAG3, RGS10, MCMBP, SEC23IP, SHANK2, ANO1, PPFIA1, CTTN, TRAPPC13, TRIM23, KGD4, ZNF331, MIR4482, GSTO1, MIR609, GSTO2, INPP5F, ITPRIP, SREK1IP1, INSYN2A, NPS, LOC100303749, C10orf120, PDCD4,
SHOC2, MIR4680, BBIP1, PDCD4-AS1, CACUL1, RPL13AP6, SNORA19, ADRA2A, NANOS1, GPAM, MXI1, RBM20, DUSP5, SMC3, SMNDC1, HTR1A, PIK3R1, SHISAL2B, MIR4483, PLEKHS1, DCLRE1A, NHLRC2, CASP7, HABP2, NRAP,
ENO4, MIR4295, CCDC172, GFRA1, DENND10, EIF3A, SLC30A5, HSPA12A, SGTB, TCF7L2, CENPH, CCNB1, SHTN1, EMX2, VAX1, KCNK18, MIR3663, EMX2OS, SLC18A2, LRRC70, DIMT1, MAP1LC3C, LTO1, FGF19, FAM24B-CUZD1,
DMBT1L1, CUZD1, FAM24B, LOC399815, C10orf88, CCDC125, TAF9, RAD17, FAM24A, FHIP2A, TRUB1, CFAP43, SORCS1, MGMT, FOXI2, MKI67, AFAP1L2, ADRB1, ZDHHC6, C10orf90, MIR378C, CD180, NLN, CFAP58, VTI1A,
CWC27, GRK5, HNRNPU, COX20, MIR2110, TDRD1, CCDC186, VWA2, IKZF5, PSTK, ARRDC3-AS1, ARRDC3, PDZD8, WDR11-DT, GLRX3, EBF3, MIR4297, CTAGE7P, C10orf143, POLR3G, LYSMD3, MBLAC2, PLPP4, IPO11, SLF1,
CCND1, PTPRE, CLRN3, ADAMTS6, CDK7, BNIP3, PPP2R2D, LINC01164, FANK1, TACC2, TEX36, TEX36-AS1, ZNF695, ZNF670-ZNF695, MIR3941, PLEKHA1, ARMS2, DPYSL4, STK32C, NKX6-2, NSMCE4A, MARVELD2, CETN3, ACSL5, CTBP2,
FAM53B, MIR4296, ZRANB1, KIF2A, HTRA1, ERBIN, DOCK1, ZNF511, TUBGCP2, ADAM8, VENTX, MIR202, KNDC1, UTF1, ADGRA1, CFAP46, POU5F2, MIR2277, ACADSB, NR2F1-AS1, NR2F1, LINC02870, PWWP2B, LRRC27, LYST,
INPP5A, HMX3, BUB3, HMX2, ADAM12, OAT, NKX1-2, TSSK1B, SDCCAG8, YTHDC2, ABLIM1, SMIM15, MIR4484, DHX32, BCCIP, FLJ37035, MMP21, LOC283038, UROS, ERCC8, EEF1AKMT2, BTBD16, JAKMIP3, ATE1, GPR150,
RFESD, LHPP, FAM81B, FRG2B, LINC01554, SPATA9, GLRX, RHOBTB3, LINC01168, CALY, FUOM, PRAP1, ELL2, MIR9-2, TMEM161B-DT, TMEM161B, SNORD138, COX7C, MIR3660, CCNH, MIR4280, RASA1, ERAP2, CAST, ERAP1,
KIAA0825, LIX1, RIOK2, LNPEP, PCSK1, RGMB-AS1, SCCPDH, ENC1, WDR11, FER, SMAD5-AS1, LOC340074, SLC25A48, IL9, CATSPER3, PITX1, CRHBP, AGGF1, ZBED3, SNORA47, C5orf24, MACROH2A1, MIR4461, TXNDC15, CAMLG,
PCBD2, DDX46, RGS7, SCARNA18, MIR3977, TMEM167A, XRCC4, SEC24A, ZNF366, LINC03122, EDRF1, ATRNL1, TSLP, LOC389332, TENT2, CMYA5, ARSK, MIR4804, TNPO1, HAPLN1, LINC01023, VCAN, MIR4803, MAP1B, PTCD2,
MRPS27, BDP1, TMED7, TICAM2, TMED7-TICAM2, FGFR2, FEM1C, MIR3944, ECHS1, PAOX, MIR9-2HG, MIR583, LOC100289230, CHD1, NEUROG1, CXCL14, DCANP1, TIFAB, SLC25A46, ADGRV1, REEP5, SRP19, P4HA2, IL3, CSF2,
LINC02900, ACSL6, RGMB, MIR1289-2, FSTL4, KCNN2, EPB41L4A-AS2, S100Z, F2R, NCRUPAR, F2RL2, GFM2, NSA2, MINAR2, ACOT12, BTF3, FOXD1, FAM174A, DCP2, RPS23, EPB41L4A-AS1, SNORA13, MCTP1, VTRNA2-1, JMY,
HOMER1, TGFBI, ZBED3-AS1, OTP, CHST15, TBCA, PART1, CPXM2, GPR26, LECT2, GIN1, PPIP5K2, LOC100133050, CNST, SPRN, MTX3, THBS4, PMCHL2, MIR874, STARD4, SCAMP1, NUDT12, LHFPL2, ST8SIA4, SMAD5,
MEF2C, NBPF22P, WDR41, PDE8B, NREP-AS1, ABRAXAS2, SKIC3, SLCO4C1, SLCO6A1, MCCC2, MYOT, NPY6RP, HNRNPA0, KLHL3, UBE2B, CDKL3, FNIP1, SPOCK1, RAPGEF6, MIR4633, ISOC1, TMEM232, ZCCHC9, FAM151B, ZFYVE16,
ANKRD34B, GCNT4, MIR3936HG, PDLIM4, MIR3936, SLC22A4, LOC644936, CRSP8P, SERINC5, HSPA4, MIR4460, ADAMTS19, TFB2M, F2RL1, LOC100289673, FAM169A, MAN2A1, JADE2, UTP15, ANKRA2, ATP6AP1L, TMEM174, TMEM171, PJA2, IL4,
CCNI2, IL13, SEPTIN8, EPB41L4A, KIF3A, MIR3661, WDR36, SKP1, C5orf15, VDAC1, AFF4, SOWAHA, UQCRQ, GDF9, SHROOM1, LEAP2, FBXL21P, PPP2CA, CCDC112, PGGT1B, ELOVL7, RAB9BP1, TRPC7, TCERG1L, MACIR,
ZSWIM6, BHMT, BHMT2, MIR5003, ATG10, POC5, POLK, ARB2A, ZCCHC10, HINT1, LYRM7, CDC42SE2, WNT8A, FAM53C, GFRA3, REEP2, CDC25C, FAM13B, EDIL3, PKD2L2, CARTPT, DEPDC1B, XTBD1, SLC22A5, APC,
SLC27A6, RASGRF2, MTRNR2L2, DHFR, ARSB, IL5, ARL14EPL, CHSY3, FBXL17, NREP, SAR1B, STARD4-AS1, PAM, RAD50, TCF7, CDKN1A, AP3B1, ANKRD31, SEMA6A, ARHGEF28, DMGDH, CDO1, ATG12, NDUFAF2, TECTB,
FCHO2, CDC23, KIF20A, BRD8, HSD17B4, DTWD2, EGR1, FAM170A, SNCAIP-AS3, HMGCR, MSH3, CARINH, PHAX, IRF1, SPMIP10, PRRC1, LVRN, CTXN3, TNFAIP8, PPIC, PRDM6, LOC100505841, SNCAIP, SNX24, ZNF474,
CAMK4, SRFBP1, RAB44, PRR16, FTMT, MEGF10, SSBP2, SNORA74A, SNHG4, ETF1, SNORD63, HSPA9, KIR3DL1, MCC, NME5, DDX4, GRAMD2B, DMXL1, FBN2, ALDH7A1, SPZ1, MARCHF3, C5orf63, LMNB1, CEP120,
SNX2, RYR2, HEXB, LINC00992, CSNK1G3, LOX, PPIL1, C6orf89, PI16, MTCH1, MIER3, CPNE5, GNG4, MAST4, SETD9, CERT1, GUCY2GP, CCDC167, CMTR1, TBC1D22B, LRRTM2, PIM1, DMBT1, IL6ST, ESM1,
GZMA, SLC38A9, CKMT2, CKMT2-AS1, AP3S1, SLC12A2, MIR4462, MDGA1, UBE2D2, FGD2, IK, CD14, DND1, MIR3655, WDR55, NDUFA2, TMCO6, HARS1, HARS2, ZMAT2, VTRNA1-3, VTRNA1-2, VTRNA1-1, PAIP2, ECSCR,
STING1, MATR3, IQGAP2, SIL1, RNF8, SLC12A2-DT, IL31RA, CTNNA1, SPRNP1, SYCE1, CXXC5, LINC03040, SCART1, VEGFA, ACTBL2, LINC01512, GZMK, GPX8, CDC20B, MIR449C, MIR449B, MIR449A, ZNF608, CYP2E1, IGIP,
ANKRD55, GTPBP2, DNAJC18, MZB1, SLC23A1, PROB1, SPATA24, MCIDAS, CCNO, EFNA5, MAP3K1, TMEM217, APBB3, SLC35A4, MTG1, YIPF5, TPM3P9, LOC339529, MTREX, GPBP1, MIR5687, RNF138P1, PLPP1, MRPS18A, EIF4EBP3,
SRA1, GLO1, DHX29, PURA, MAD2L1BP, KCNK5, SPINK1, SAYSD1, GLP1R, KCNK16, KCNK17, SPINK9, ARHGAP26-AS1, PSD2, ANKHD1-EIF4EBP3, ANKHD1, HMHB1, LOC100272216, LOC100131047, RSPH9, BTBD9, RBM22, SYNPO, DCTN4, C5orf46,
SCGB3A2, POLH, DNAH8, ADSS2, SLC4A9, TDRG1, LINC00951, ARHGAP26, NDST1, SMYD3, CD74, SPINK14, SPINK6, SPINK7, KLHDC3, GNMT, CNPY3, PTCRA, MEA1, RRP36, PPP2R5D, PEX6, CUL7, MRPL2, TJAP1,
LRRC73, DLK2, POLR1C, YIPF3, XPO5, TTBK1, ZNF318, SLC22A7, CRIP3, ABCC10, GTF2H2C, GTF2H2C_2, MIR5197, NR3C1, GAPT, CYSTM1, PFDN1, HSPB3, APOBEC2, OARD1, TSPO2, TREML1, NFYA, UNC5CL, ADCY10P1,
SPINK13, LRFN2, JAKMIP2, SLC36A1, SLC36A2, TRIM36, HBEGF, FAT2, STK32A, HAND1, SAP30L, KIF4B, NRG2, TCOF1, RPS14, DNPH1, SRF, CUL9, ZNF300, MIR3141, SLC36A3, DPYSL3, PPP1R2B, JAKMIP2-AS1, SGCD,
FBXO38, TREM2, PLK2, KIF6, MYOZ3, LARP1, MOCS1, DAAM2, SAP30L-AS1, FAM114A2, MFAP3, CNOT8, MRPL22, CDX1, SLC6A7, PPP2R2B-IT1, ARSI, CAMK2A, SNX18, PTK7, COMMD10, GPX3, ZNF300P1, CCDC69, GM2A,
GEMIN5, SPINK5, NMUR2, KIR2DL4, ZFAND3, ANXA6, TIMD4, IL17B, GRPEL2, PCYOX1L, HAVCR1, HAVCR2, HTR4, SPARC, PEX39, RPL7L1, TREML3P, TREML2, MIR4641, FOXP4, KCTD16, LSM11, THG1L, SOX30, NIPAL4,
PCDHB3, PCDHB2, MIR581, PCDHB1, G3BP1, ADRB2, PCDHB13, PCDHB12, PCDHB11, FAXDC2, PDGFRB, CSF1R, HMGXB3, TIGD6, SLC26A2, KLC4, PTPRN2, GLRA1, ARHGEF37, TNIP1, AFAP1L1, NCR2, GARIN3, MED7, ITK,
CYFIP2, FNDC9, TREML5P, TREML4, TREM1, PCDHB18P, PCDHB19P, PCDHB14, PCDHB15, TBCC, ATOX1, ATP6V0CP3, BICRAL, PCDHB16, PCDHB7, PCDHB8, SMIM3, PCDHB4, PCDHB5, SH3TC2, PPARGC1B, GALNT10, C5orf52, PCDHAC2, POU4F3,
CLINT1, ADAM19, GPR151, PCDHAC1, PCDHA12, PCDHA13, GRIA1, CARMN, MIR143, MIR145, GRXCR2, CSNK1A1, ABLIM3, EDARADD, PGC, TFEB, MIR548F3, MDFI, LOC729080, PCDH12, PRPH2, TAF7, SLC25A2, PPP2R2B, PLAC8L1,
UBR2, PCDHGB8P, PCDHGC3, PCDHGC4, PCDHGC5, PCDHGA8, PCDHGA2, PCDHGA3, PCDHGA1, PCDHGA6, PCDHGA7, PCDHGA4, PCDHGA5, PCDHGB2, PCDHGB1, PCDHGB7, PCDHGB6, PCDHGB5, PCDHGB4, PCDHGA11, PCDHGA12, PCDHGB3, PCDHGA10, PCDHGA9, GABRA6,
PCDHB9, PCDHB10, PCDHB17P, PCDHB6, PRELID2, GABRB2, TCERG1, GNPDA1, SH3RF2, RNF14, OCLN, ADRA1B, CCNJL, FABP6, TTC1, LOC100505658, PWWP2A, LOC285629, FRS3, TOMM6, PRICKLE4, DELE1, PCDH1, FCHSD1, HDAC3,
RELL2, ARAP3, DIAPH1, LARS1, GUSBP15, C1QTNF2, NUDCD2, CCNG1, LOC285627, RBM27, LILRP2, IL12B, UBLCP1, PDE6A, ZBED8, SLU7, MIR3142, PTTG1, MIR146A, GABRG2, MOCS2, LOC257396, TRERF1, KDM3B, BYSL,
MED20, SPRY4, HMMR, MAT2B, NDFIP1, IRGM, LOC285626, RNF145, LILRB1, LILRB4, FAM106C, ATP10B, ZNF749, ZNF17, VN1R1, ZNF667-AS1, ZNF471, USP49, GABRA1, FST, GUCA1B, MRPS10, ZNF417, TAF8, C6orf132,
ZNF586, GUCA1A, CCND3, NDUFS4, MIR29C, MIR29B2, LOC148696, USP32P1, ZNF416, ZIK1, ZNF134, ZNF530, ZNF550, ZNF582, LINC01139, ZNF773, CD34, ZNF154, ZNF671, ZNF551, ZNF776, LILRA3, LILRA1, ZNF304, TRAPPC2B,
ZNF547, ZNF543, ZNF548, CCDC144A, ZNF667, CR2, ZNF542P, CR1L, ZNF582-DT, ZNF583, FKBP1AP1, ZNF587B, ZNF587, ZNF814, PEG3-AS1, PEG3, MIMT1, GTF2H2, LOC647859, ZNF460, TSTD3P, PCDHA11, CD46, GPR63, NDUFAF4,
ZNF835, SMIM17, CEP170, ZNF211, ZSCAN4, ZNF419, LILRA2, KIR3DX1, CR1, ZSCAN1, MCHR2-AS1, ZNF772, EBF1, PIR, PIR-FIGF, LOC100128398, ZNF418, FHL5, UFL1, ZNF552, ZFP28

Low copy number (1075):
INKA1, PRKAR2A, CCDC71, LAMB2, GDI1, MIR4793, KLHL18, APEH, LAMB2P1, TRAIP, BSN-DT, IP6K2, IP6K1, USP19, PROS1, NRADDP, PTPN23, DNASE1L1, DALRD3, RNF123, WDR6, SPINK8, CDHR4, KIF9, DHFR2,
CXCR6, FAM50A, NSUN3, CCDC51, MIR425, LAGE3, CSPG5, ZKSCAN7, RAB39B, KIAA1143, EXOSC7, MST1, NDUFAF3, CELSR3, TMEM158, CDC25A, XCR1, MST1R, CDCP1, AMIGO3, CTAG2, SETD2, ZNF35, SLC10A3, P4HTM,
NBEAL2, GMPPB, PLXNA3, KLHDC8B, TCAIM, TMEM89, SMIM9, UBA7, SHISA5, MIR191, BSN, SLC25A20, MIR4443, LZTFL1, PLXNB1, UCN2, SNORA70, NME6, TREX1, ZNF660, PRSS45P, PRSS42P, CAMP, QARS, SLC26A6,
IMPDH2, ZNF501, ZNF502, CAMKV, ZNF589, TMA7, ATP6AP1, CCDC12, CIMIP7, CLEC3B, MIR5193, RPL10, FBXW12, CCR9, MON1A, SNORA56, ZNF445, TAFAZZIN, ATRIP, STX19, ZNF197, PTH1R, C3orf62, PRSS46P, ALS2CL,
PSMD6, PRSS50, C3orf49, LINC00994, PRICKLE2-AS1, PRICKLE2-AS3, PRICKLE2-AS2, SNTN, IHO1, LRRC2, LOC100132146, MIR4271, CCRL2, PSMD6-AS2, CCR1, CCR2, CCR3, CCR5, THOC7, GPX1, PIK3AP1, POC1A, LINC00696, GPR62, RRP9,
PCBP4, ACY1, ABHD14A, PARP3, ABHD14B, RPL29, RBM15B, MANF, ABHD14A-ACY1, GRM2, MIRLET7G, IQCF6, IQCF4P, IQCF5, IQCF3, IQCF1, IQCF2, ALAS1, TWF2, TLR9, PPM1M, RAD54L2, STIMATE-MUSTN1, STIMATE, MUSTN1,
SNORD19, SNORD69, NEK4, SNORD19B, SPCS1, ARIH2OS, ARIH2, DCAF1, MIR711, COL7A1, UQCRC1, LIMD1, LIMD1-AS1, SACM1L, MIR564, TMEM42, TGM4, KIF15, PFKFB4, QRICH1, SLC6A20, USP4, TMIE, DAG1, CRIPTO,
NICN1, ELP6, NAA80, CISH, AMT, LSMEM2, ARL13B, TCTA, MTCP1, C3orf18, CEP15, DKC1, CMC4, IKBKG, CLIC2, FEZF2, FUNDC2, SNORA36A, RTP3, MYL3, RBM5-AS1, G6PD, LARS2-AS1, RBM5, FAM3A,
HYAL3, PRICKLE2, ZMAT4, GNAI2, BRCC3, HEMK1, IFRD2, MIR1226, MIR664B, SEMA3B, MIR138-1, MIR4787, GLT8D1, ITIH4, GNL3, SLC38A3, GNAT1, SEMA3F, ZDHHC3, LARS2, DHX30, SMARCC1, MIR1324, LINC00960, FRG2C,
GXYLT2, SHQ1, KIF9-AS1, PROK2, GPR27, LINC00870, ATXN7, EMD, MAPKAPK3, ADAMTS9-AS2, ZMYND10, TOPAZ1, PTPRG-AS1, OPN1LW, MPP1, RASSF1, TUSC2, NPRL2, HYAL2, CYB561D2, TMEM115, MIR135A1, ITIH1, GLYCTK, TEX264,
DUSP7, NT5DC2, STAB1, NISCH, UQCC5, SEMA3G, LTF, TNNC1, RHOA, RBM6, ZNF654, C3orf38, HTR1F, CGGBP1, POU1F1, CHMP2B, MIR4795, MAGI1-AS1, WDR82, SLC25A26, EBLN2, MIR1284, MIR4273, NCKIPSD, GAB3,
HYAL1, ITIH3, MAP4, VGLL3, MIR5688, CADM2-AS2, FYCO1, PPP4R2, LOC653513, PFN1P2, NBPF9, CACNA2D2, TEX28, OPN1MW, SYNPR-AS1, OPN1MW2, TKTL1, DNAH1, PBRM1, LINC00698, RYBP, SNTB1, SNORD92, SNORD53, WDR43,
EIF4E3, DOCK3, F8, CLIP4, PDZRN3, TRMT61B, PCARE, SPDYA, LOC100505716, HYDIN, QRFPR, SYNPR, VBP1, BAP1, PHF7, LOC1720, PPP1CB, MITF, CADPS, CCDC144BP, PLB1, FOSL2, FAM106A, SNX17, EIF2B4,
GTF3C2-AS1, ZNF513, TRIM54, KRTCAP3, FNDC4, MPV17, NRBP1, GCKR, SLC30A3, IFT172, UCN, DNAJC5G, GTF3C2, FTH1P3, PPM1G, EMILIN1, KHK, PRR30, PREB, ABHD1, SLC5A6, OST4, CGREF1, TCF23, SPATA31H1,
CIB4, CIMIP2C, ATRAID, YPEL5, FLNA, UBL4A, REG1CP, REG3A, MIR4264, TMSB10, APOD, CENPA, CCDC121, GPN1, SUPT7L, SLC4A1AP, MRPL33, AGBL5, TMEM214, MAPRE3, LRRTM1, ZNF717, LRIG1, FUNDC2P2, SELENOI,
HADHB, BABAM2-AS1, KCNK3, SLC35F6, FAM90A10, FAM90A7, LOC90784, TRABD2A, SUCLG1, FOXP1, LCLAT1, TSLIG3A, ADGRF3, GAREM2, HADHA, RBKS, MIR4263, DPYSL5, MIR4780, SMYD1, FABP1, THNSL2, KRCC1, FOXI3, REG1B,
TOGARAM2, SPAG11A, MIR558, TMLHE, CEBPZ, SULT6B1, CEBPZOS, FEZ2, LOC100288911, MAT2A, LOC100630918, GGCX, KCMF1, MYADML, DRC1, CENPO, PTRHD1, MIR4765, RDH14, OTOF, ZNF512, RPIA, SPMIP9, EIF2AK3, DEFB4A,
DEFB4B, REG3G, PRKD3, EIF2AK2, GPATCH11, QPCT, LOC100271832, MIR4779, TGOLN2, LOC284950, POLR1A, CAPG, VAMP5, VAMP8, SH2D6, TMEM150A, USP39, ATOH8, SFTPB, GNLY, C2orf68, RNF181, SNORD94, PTCD3, CD8A,
DNAH6, EHD3, ANAPC1P1, KDM3A, CHMP3, LBH, USP32P2, ITSN2, PFN4, TP53I3, FKBP1B, SF3B6, CYP1B1, LOC375196, TMEM178A, NT5C1B, NT5C1B-RDH14, ANKRD36BP2, MATN3, NLRC4, YIPF4, SPAST, SLC30A6, DPY30, LINC00954,
TTC32, NDUFAF7, VIT, ELMOD3, ST3GAL5, IMMT, SRD5A2, KIF3C, RAB10, WDCP, MFSD2B, FAM228A, CDKL4, HNRNPLL, THUMPD2, MIR1301, OSR1, MIR4757, ZNF705B, MRPL35, CDC42EP3, LAPTM4A, TRHR, RHOB, ENY2,
EBAG9, TMEM74, NUDCD1, GEN1, RAD51AP2, STRN, MSGN1, RETSAT, MAGI1, RNF103, CD8B, ADCY3, DTNB, NCOA1, FAM228B, MIR4471, GEMIN6, MORN2, DHX57, PABPC1, SRSF7, ROBO1, POMC, DNAJC27, ATP6V1C1,
ABRA, SNX31, HEATR5B, LGALS9C, MIR4436A, KLF10, MIR5680, RRM2B, UBR5, AZIN1, MIR548A3, GDF7, APOB, POP1, SMC6, PKHD1L1, ZNF706, NACA4P, SLEAR, ASXL2, ARHGEF33, GRM7, FBXO43, POLR2K, COX6C,
ANKRD46, YWHAZ, CNTN3, DCSTAMP, KCNV1, ERICH5, LDAH, RPL30, SNORA72, RIDA, EMC2, VSNL1, TCF7L1, MTDH, CAPN14, BIRC6, ROBO2, UBXN2A, RNF19A, PIP4P2, ATL2, SPAG1, MIR3151, MIR4661, DCAF13,
BAALC-AS2, SNAR-H, LRP12, DNMT3A, EFR3B, MIR3664, ODF1, LOC645949, KCNS2, PUM2, MYCN, MYCNOS, COL26A1, TMEM70, ELOC, SYBU, LRRC69, MTERF3, TSPYL5, CYRIA, LAPTM4B, RBM12B-AS1, RBM12B, TMEM67, XDH,
SLC26A7, SOS1, NECAB1, OTUD6B, CALB1, BAALC-AS1, LOC728730, SLC25A32, FSBP, RIPK2, FLJ39080, MIR2052, FAM86C1P, TTC27, FAM86DP, STAU2-AS1, ANGPT1, RPL7, RDH10, LOC100130301, NIPAL2, UBE2W, LY96, UQCRB, GEM,
CIBAR1, PDP1, MIR378D2, LOC100500773, CFAP418, MIR875, MIR599, PLEKHF2, ATAD2B, RGS22, C8orf88, TMEM64, WDR35, DECR1, NBN, BAALC, CTHRC1, MIR5681A, MIR5681B, LINC00907, FLJ42102, DHCR7, OSR2, ZBTB10, MATN2,
EIF3E, GDAP1, KCNS3, OSGIN2, HEY1, LINC02906, LINC01502, PAEP, LCN1, OBP2A, CPNE3, RMDN1, ATP6V0D2, LOC285074, NDUFAF6, TP53INP1, INTS8, CCNE2, DCAF4L2, MAP4K3, TERF1, E2F5, GALM, RBIS, PI15,
KRTAP5-7, LCN9, SOHLH1, NADSYN1, KRTAP5-10, KRTAP5-11, KRTAP5-8, KRTAP5-9, MIR548AO, REG1A, TMEM250, FABP5, PMP2, FABP12, FABP4, FABP9, ENTR1, C9orf163, INPP5E, SEC16A, PMPCA, RSPO2, LINC00486, LOC100129216, PTDSS1,
FLJ46284, STMN2, MIR5708, PSKH2, TRIQK, DNAJC27-AS1, LOC646762, CA1, CA3, CA2, WWP1, CA13, LOC100288748, ESRP1, DPY19L4, MIR3150B, MIR3150A, LINC01298, DDX1, HNF4G, FZD6, UBAC1, GLT6D1, LDLRAD3, ZFHX4-AS1,
SDC2, SLC10A5, ZFAND1, IMPA1, RAD54B, LRRCC1, IFI30, PIK3R2, MRPS28, NR2F6, OCEL1, MRPL34, USE1, DDA1, GTPBP3, ANO8, CIBAR1-DT, USHBP1, CDH17, ANKLE1, BABAM1, ABHD8, GALNT14, C8G, LCNL1,
CLIC3, PTGDS, LCN12, PAXX, DPP7, F2RL3, SIN3B, DPYS, MIR4674, MIR3125, PPP1R26-AS1, MVB12A, BST2, PLVAP, MAP1S, LCN8, LCN15, DIPK1B, SNHG7, LOC100128593, LCN6, SNORA17A, SNORA17B, LCN10, RPL18A,
JAK3, SNORA68, CCDC183, CCDC183-AS1, TMEM141, NXNL1, MIR3188, JUND, TRAPPC12, LRRC25, MIR3189, GDF15, PGPEP1, SBSPON, LSM4, CAMSAP1, KCNT1, LOC100506474, PGLS, SLC27A1, AGPAT2, EGFL7, MIR126, UNC13A, CAPN13,
KCNN1, RNASEH1, ADI1, RNASEH1-DT, ARRDC2, PEX2, IL7, MPV17L2, TEKTL1, CASP14, SNX16, LINC01304, ZC2HC1A, CHMP4C, PKIA, ZNF704, CPQ, RMDN2, FBXW5, AJM1, EDF1, MAMDC4, RABL6, MIR4479, PHPT1,
MIR4292, TRAF2, IL12RB1, MIR3165, FOLR3, LAMTOR1, RNF121, IL18BP, LOC100133315, MIR4262, NTSR2, WIZ, MIR1470, RASAL3, PGLYRP2, LRRC26, GRIN1, MIR3621, TPD52, SLC1A6, INSL3, MSC, TMEM221, B3GNT3, ENTPD2,
MAN1B1-DT, LINC02908, FUT7, UAP1L1, NPDC1, ABCA2, MAN1B1, SAPCD2, ZMYND19, PPP1R26, CNGB3, NIBAN3, HAUS8, FCHO1, IQCN, LOC729966, SSBP4, ISYNA1, TRPA1, LOC392232, BABAM2, OR7A5, OR7A10, OR7C1, ZNF333,
LINC00570, CCDC124, CADM2, OR7A17, LOC400940, OR7C2, SOX11, GDF6, CHERP, RPS7, C19orf44, SLCO5A1, RAB3A, SULF1, OR1I1, MIR602, CYP4F3, CYP4F22, FOLR2, FOLR1, MAST3, MYT1L-AS1, PHOX2A, INPPL1, EHMT1,
NOTCH3, SLC5A5, DPH7, HACL2, SYDE1, SMIM7, ANAPC2, RNF208, TMEM203, NDOR1, CIMIP2A, RNF224, SLC34A3, CYSRT1, STPG3-AS1, TUBB4B, TPRN, SSNA1, STPG3, NRARP, NELFB, CYS1, KLF11, MIR2053, MIR139,
FOXD4L5, CCSER1, LOC100132891, REEP1, OR10H5, CYP4F24P, OR10H3, PIERCE1, MRPS2, ARRDC1-AS1, ARRDC1, TRIB2, LINC00661, LINC00534, OR10H4, LINC00905, REXO1L1P, COMP, CRISPLD1, ODC1, SNORA80B, COLGALT1, MIR639, DNAJB1, PDIA6,
KCNF1, E2F6, MIR548D1, MIR548AA1, SILC1, PXDN, COLEC11, CALR3, PTPRG, NACC2, UBA52, REX1BD, TMEM59L, FKBP8, KXD1, CRLF1, ELL, LOC100506274, HOMER3, DDX49, OR10H1, UCA1, COPE, CYP4F8, NWD1,
STAU2, JPH1, NUMA1, LRTOMT, ANAPC15, EPHX3, LPIN1, BRD4, RRM2, MIR4261, GRHL1, MYMK, PDE2A, STARD10, MIR4692, ARAP1, MRPL41, SDHAP2, DNASE2, LRATD1, JUNB, RAB8A, CIB3, FAM32A, HSH2D,
RNASEH2A, PRDX2, RTBDN, MAST1, PDE4C, ZFPM2, KLHL26, MIR4429, CRTC1, NDUFB7, CPSF3, CLEC17A, ITGB1BP1, IAH1, SLC66A3, ATP6V1C2, TRAM1, CPAMD8, LINC00487, PALM3, DCAF15, PODNL1, IL27RA, RLN3, BRME1,
CC2D1A, ZFHX4, SNORD41, ENTPD8, NSMF, NOXA1, CLPB, HOOK2, BEST2, KLF1, SYCE2, GCDH, GET3, TRIR, LINC01249, CERS1, GDF1, LOC286189, GTF3C4, KIDINS220, ID2, TMEM38A, ATG16L2, RPL7A, CACFD1,
ADAMTS13, SURF1, SURF2, SURF4, SURF6, MED22, SNORD36A, SNORD36C, SNORD36B, STKLD1, SNORD24, REXO4, SLC2A6, TTF1, GRASLND, SLC7A13, KLF2, TPM4, PRDM14, LINC00293, MYO9B, ADAM17, ADGRE3, ADGRE2, CIMIP5

Gene list: MDAMB415
disease: adenocarcinoma (mammary gland primary) (Cell Line Ontology, CLO_0007637)
